Gene set: protein localization to membrane (GO:0072657)
Species: Drosophila melanogaster
Database: FlyEnrichr library GO Biological Process GeneRIF Predicted zscore
Set type: genes predicted for the term from their co-expression with genes already linked to it

Genes (28):
- ADD1 (ADD domain-containing protein 1)
- apt (apontic)
- asl (asterless)
- Cep135 (Centrosomal protein 135kDa)
- chif (chiffon)
- chm (chameau)
- Chro (Chromator)
- CoRest (CoRest)
- CtBP (C-terminal Binding Protein)
- CycE (Cyclin E)
- Delta (delta)
- dlp (dally-like)
- ed (echinoid)
- gro (groucho)
- Ino80 (INO80 complex subunit)
- jing (jing)
- mnb (minibrain)
- Prp40 (pre-mRNA processing factor 40)
- Ptp69D (Protein tyrosine phosphatase 69D)
- pzg (putzig)
- Set8 (SET domain containing 8)
- Sfmbt (Scm-related gene containing four mbt domains)
- shg (shotgun)
- sstn (stepping stone)
- stwl (stonewall)
- Top2 (Topoisomerase 2)
- Utx (Utx histone demethylase)
- zld (zelda)
